Gaucher Disease
Mus musculus, PathWhiz, Enrichment Map gene sets

Identifier: PW000201
Note: members projected from human orthologs

Genes (23):
- Acer1 (alkaline ceramidase 1)
- Acer3 (alkaline ceramidase 3)
- Arsa (arylsulfatase A)
- B4galt6 (UDP-Gal:betaGlcNAc beta 1,4-galactosyltransferase, polypeptide 6)
- Cerk (ceramide kinase)
- Degs2 (delta 4-desaturase, sphingolipid 2)
- Enpp7 (ectonucleotide pyrophosphatase/phosphodiesterase 7)
- Gal3st1 (galactose-3-O-sulfotransferase 1)
- Galc (galactosylceramidase)
- Gba1 (glucosylceramidase beta 1)
- Gla (galactosidase, alpha)
- Glb1 (galactosidase, beta 1)
- Kdsr (3-ketodihydrosphingosine reductase)
- Neu3 (neuraminidase 3)
- Plpp1 (phospholipid phosphatase 1)
- Sgms1 (sphingomyelin synthase 1)
- Sgpl1 (sphingosine phosphate lyase 1)
- Sgpp2 (sphingosine-1-phosphate phosphatase 2)
- Sphk2 (sphingosine kinase 2)
- Sptlc1 (serine palmitoyltransferase, long chain base subunit 1)
- Sptlc2 (serine palmitoyltransferase, long chain base subunit 2)
- Ugcg (UDP-glucose ceramide glucosyltransferase)
- Ugt8a (UDP galactosyltransferase 8A)
